# hippocampus

Organism: Homo sapiens
Source: Harmonizome dataset TISSUES Text-mining Tissue Protein Expression Evidence Scores
Set type: tissue
Association: protein-tissue associations from automated text-mining of biomedical literature
Measurement: association by text-mining

A curved elongated ridge that extends over the floor of the descending horn of each lateral ventricle of the brain and consists of gray matter covered on the ventricular surface with white matter; The hippocampus is a part of the temporal lobe, which has a well established role in learning, memory and emotion. (BRENDA Tissue and Enzyme Source Ontology, BTO_0000601)

Genes (2126):
BDNF, CA4, PVALB, HTR1A, GRIN2B, GRIA1, CHAT, DCX, ACHE, NGF, FOS, GRIN2A, CREB1, RBFOX3, CALB1, SYP, NR3C1, APP, CNR1, GRM5, GFAP, NPY, CA1, MAP2, CALB2,
CASP3, CORT, CHRNA4, MAPT, SYN1, SST, GAD2, PSEN1, GRM1, APOE, RELN, CAMK2G, SLC6A4, GRIA2, PDYN, SOD2, GABBR1, CALM2, CA13, CALM1, CALM3, GAD1, NR3C2, CRH, DLG4,
NTF3, NES, ADORA1, NPS, SLC17A7, CCK, GRM2, SLC1A2, AKT1, CDK5, JUN, EIF4G2, POMC, TH, GAP43, TAC1, GRIK1, GPHN, BACE1, BAX, BCHE, ARC, IL1B, GAL, NRGN,
NGFR, AIF1, GPX4, HOMER1, SLC6A1, GPX1, GPX5, DNTT, HSPA4, MGAM, FGF2, ADCY2, SLC32A1, KARS1, OPRM1, PENK, GRIA4, HCN1, PHF1, PICK1, SLC1A3, DISC1, CAT, FMR1, MAP4,
DRD2, CA3, GSK3B, MARCHF7, SYT1, SLC17A6, PRNP, GRIA3, ESR1, HTR3A, CA14, MAOB, PPP1R9B, TPH1, MTOR, DNAH8, GDF5, NDUFB11, DBN1, NTF4, PTGS2, GDNF, ENO2, GLUL, MECP2,
SLC18A3, CAMK2A, S100B, CRHR1, IGF1, INS, SDF4, NCAM1, MAOA, NRG1, SCN8A, HPCA, TAP1, GRIN2C, CA12, NLGN1, NSF, MAP1B, KCNQ2, NTS, GRM7, TRH, HTR2C, TBR1, KCNC1,
SRC, EGR1, FAAH, EIF2AK3, TNF, SCN1A, GRM4, ESR2, GRIN2D, BSN, DNM2, DTNBP1, SLC1A1, IDE, FOSB, TACR1, GALR2, KCNA1, DPYSL2, RAB3A, NEUROD1, SV2A, SHANK3, MAPK8, MARCKS,
SNAP25, RAC3, RAC1, RTN4, MAPK3, HMOX1, GSR, PEBP1, PTPA, FYN, HCN2, DLG3, GRIP1, SCN3A, MBP, NLGN2, CAST, SHANK1, CDC42, BCL2L1, PNOC, CAMK2B, ANK3, PYY, GJD2,
MAP3K11, ICAM5, ADCYAP1, GRIN1, IL6, SMUG1, DECR1, TNR, KCNA2, ERBB4, H3-7, SYN3, RPIA, COMT, H3-3B, H3-3A, NPAS4, TARDBP, ADA, LGI1, KCNA4, VIP, SRR, KCNQ3, BCL2,
DLG1, AIFM1, DNM1, TPH2, TSPO, SLC30A3, MME, DBH, NEFH, AQP4, KCNMA1, SYT4, C9orf72, CAMK4, EMX1, HDAC9, ASIC1, SERPINA6, STMN2, PREP, GLB1, LEP, HTT, GALR1, SYN2,
UBE3A, PSEN2, GRN, CPLX2, ABAT, GRIK2, VGF, SNAP23, SLC17A8, GRIK4, PLAT, FEZF2, VAMP2, ASCL1, SEMA3A, EPHB3, AVP, TRPV1, TECTA, OPRL1, PDE4A, PTPRZ1, RICTOR, TP53, ADAM10,
PAFAH1B1, CDH2, VLDLR, NRCAM, P2RX7, SLC6A2, RBM10, RASGRF1, NT5E, AHSG, EPHA4, SYNPO, FKBP5, CTSB, CNOT2, ITPR1, NOS3, TRPC5, CNTF, ACTB, ALDH5A1, GLS, CASP9, ACTG1, PANX1,
NOTCH1, NEFL, SEMA6C, GLS2, PLA2G1B, SIRT1, CLU, RYR1, GRM8, STAU1, YWHAQ, GJA1, PSENEN, NFKBIZ, DSE, NEUROD2, INSR, ADORA2A, PARP1, LRP8, TUBA1A, FGF1, TJP1, NCAN, STX1A,
SNAP91, ODC1, RTN4R, OPHN1, SULT2A1, HSPA1A, NEFM, HCRT, NTRK2, LEPR, GHRL, SNAPIN, NLGN3, MAPK14, CHRNA7, CA2, GAPDH, MMP9, SHANK2, HSPA8, CHRM1, XPNPEP1, UNC13A, GRM3, NEUROG2,
GPR162, IL1A, SNCB, CRHR2, CPLX1, ADNP, BCAN, WWC1, ALB, CAMKK2, DDIT3, OXT, PSD, KIDINS220, KCNC2, MRAP, EGR3, STAT3, LDLR, FGFR1, EPHB2, CTSD, GSTA4, GSTA3, AGER,
CCKBR, PTPRD, IL1R1, GSTA2, CASP8, SYNGAP1, KCNJ10, GSTA1, CPEB1, CHRM2, RPS6KB1, EPHA5, GPER1, COX5A, SATB2, SLC18A2, NRN1, NGB, CSN1S1, EDA, RNASEH2A, IL1RN, LRPAP1, CPEB3, STX1B,
PTPN12, KCNN3, APOD, KCNC4, CTNND2, PPP1R1B, LRRTM2, SCN2A, PTEN, PROX1, LRRC7, SLC8A1, CARD17P, ARHGEF9, MGLL, RIMS1, ELANE, NSG1, SHH, PLCB1, SEMA3F, NRXN1, DRD4, KMO, AMPH,
INCA1, CREBBP, ITPR3, NELL2, PTPN11, CHGB, VSNL1, AGPS, CACNA1C, GNA15, SSTR1, SGK1, OXTR, PCNA, GNA11, VAPA, BCL11B, PACSIN1, DLX1, KCNAB1, PDE4D, ADCY8, OPA1, PTN, GUCY2C,
GPM6A, SSTR2, NPR1, EFNA3, NTN1, DNM1L, EFNA5, RACK1, SV2B, EFNB3, GABRA4, ST8SIA4, LIMK1, MAPK1, DYRK1A, PPARG, MEA1, HRH3, FABP7, PPP3CA, REST, LRRK2, OLIG2, PTK2B, HSP90AA1,
SOX2, DES, PHLPP1, HOMER2, KIF17, NEXN, NECTIN1, CALCA, DMD, PER2, CTSS, APBB1, CNTN2, CPE, NPAS3, PLK2, PAX6, CRMP1, EMX2, IGF1R, CX3CR1, SLC8A2, PRL, PAK3, FUS,
ADRA2C, SLC4A10, GABRD, SLC11A2, ITGAM, AR, NPTX2, ZHX2, SP6, RLN3, APLP1, CS, DPYSL4, WNT3A, PPP3CC, ADRA2A, APLP2, HTR1F, SLC16A7, HES5, TGFB1, DNMT1, MAPK10, APEH, RPS6KA5,
CYP46A1, MAS1, ATF4, RGS4, ADK, HDAC2, NPTX1, CCL2, AP1G1, PDE5A, GABRA5, HSPA5, PRKN, L1CAM, GRP, LRRTM1, CTTN, HSD11B1, SERPINE2, SLC12A5, CNIH2, SCG2, SPTBN4, SSTR4, CHST3,
GALR3, STXBP1, LSAMP, PLXNB1, CABIN1, CAMK1, SYNJ1, DDC, SLC30A1, NLE1, TARP, ARF6, EHMT1, CACNA1B, DSCAM, HTR4, RPS6KA1, ADRA1D, CASK, GLUD1, TMEM11, UNC13B, DHX9, BECN1, IARS1,
CBS, GYPE, FXR2, SPTAN1, KCNJ9, KCNJ11, GRIN3A, FTH1, ACTN2, KALRN, NDEL1, PTK7, TNC, NPY2R, RB1, RGS2, GNRH1, SIRT2, DAO, BCS1L, EIF4E, ZNF804A, AACS, MAP6, AVPR1B,
DCTN1, SSTR3, PPP1CA, SOCS2, EPOR, FN1, GNAQ, CNP, KCNB2, SLC25A3, PDE10A, PSMB4, TMOD2, CD200, KCNJ12, HSD11B2, DCLK1, TOMM40, GSX2, DRD1, DBI, TFRC, KCNK9, CX3CL1, SCGN,
DDO, CNTNAP2, EGR4, ST8SIA2, CXCL12, AFDN, ARHGAP32, SLC1A6, IMPA1, IGF2, CALY, FTL, SYNPR, SYT2, HPCAL1, INA, SV2C, SNCA, SLC2A8, SCN1B, PCDH11X, FOXO6, OMG, SORL1, TF,
THY1, OTX1, NTRK3, KCNQ5, EEF2, TAT, DAD1, KCNA6, RND2, HIF1A, GUK1, KCNJ3, DPYSL3, TLR4, NFE2L2, CNTN6, EN1, DAG1, MDH1, HDC, CSTB, SEPTIN5, HMOX2, MYEF2, PPP5C,
CD68, FOXG1, NCS1, HCRTR1, CREM, NOS1, DDN, CHRFAM7A, ADRA1A, TRPC3, PSAP, GABRA1, TSC2, GHSR, BAIAP2, CUX2, SNED1, ITPKA, RGS14, MYO5A, KCNH3, IDO1, TNFRSF1A, ITM2B, EIF2S1,
FOLH1, PDE2A, STIP1, WNT7A, GRPR, PTPN3, NPY5R, PRSS12, NAPEPLD, ARRB1, PPIF, BCO1, UBC, PPP1CC, ANK1, SH3GL2, RPH3A, KCNJ4, TTR, PPP4C, PPP2CA, ADRA1B, PKM, SRF, NETO1,
UCP2, UBB, JAKMIP1, TRPC4, CARTPT, TRPC6, FKBP1A, CASP6, HTR5A, HRH1, PTGS1, DLGAP2, NR2E1, CALR, AADAT, CHMP2B, STUB1, FEZ1, ASIC2, MDH2, DNAAF4, LRFN2, PDE4B, ABCB1, DOP1B,
ALPP, MT3, PPP3CB, SLC4A8, SMPD1, OGG1, CRYAB, DAP, RYR3, P2RX2, STARD6, NRP2, ATG7, TTBK1, TYRO3, HK1, CABP1, NPBWR1, STAR, MAPK9, PORCN, ALPG, FGFR2, ALPL, ATCAY,
FABP3, KCNK4, TFAM, CLOCK, BCL2L11, SRPX2, NAA50, WDR4, NFKBIA, RPS27A, SHISA9, DGCR8, KIF3A, KCNK2, PLXNA3, KIF1A, SLC12A1, PPP1CB, DPYSL5, NAPA, SLC5A7, NCKIPSD, HSPA1B, TXN, PGLYRP3,
TRIM37, RHOQ, RD3, PICALM, NR4A1, ACE, NCSTN, LRFN3, G6PD, PPP6C, STAU2, CKMT1B, COA8, XIAP, MAP1A, NDRG2, KCNK10, GCG, RAB5B, IL1RAP, GIT1, NAA10, TIAM1, CCDC88A, ZBTB20,
TRPC1, CCND1, KCNJ8, NF1, SEMA4D, NFATC4, ABCC8, PPP2CB, FKBP4, SUCLG2, PPY, PPFIA1, ATP2B1, CLCN3, PLG, IGKV1-17, MAGI2, CLN8, NETO2, SLC17A5, EZR, ARHGAP18, ATP5F1B, GOT2, ENO1,
KCNN1, DLX5, CHRM4, CDK16, MAG, RTN3, CAV1, RORA, PPEF1, AVPR1A, ARF3, IL1RAPL1, RAB8B, RGS7, ABCA1, HTR3B, HDAC4, NPTN, PID1, PI4K2A, HDAC6, VEGFA, FFAR1, TGS1, RND1,
JUND, DRD3, HDAC5, MMP2, MARK2, XBP1, HIP1, KNG1, ITGA2, NAIP, FASLG, TPM1, PADI2, CDR1, OXR1, P2RX4, ADORA3, NEUROD6, SLC2A1, PRKCI, CDH8, CC2D1A, SORCS2, VPS35, PLEK,
JAK2, STARD13, PPP3R1, NCOA1, DKK1, SEPTIN7, RDX, NOL3, PRKAR2B, HAND2, IRS1, FGF22, CCKAR, FCSK, TMEM106B, RAPGEF2, CACNA1A, ENTPD1, EDN1, LHX2, SMO, PCDH11Y, HSP90B1, KCNJ2, MCM2,
CRBN, PTPRF, CXCR4, LPP, OPRK1, CDC5L, PARD6A, FOXP2, UBQLN2, KYNU, CLTB, RAB1B, SAR1A, REM2, KCNA5, H1-1, DTNB, TUBB, ATP2B2, SORCS3, CHRNB2, PNMT, PTCH1, CHGA, TOR1A,
SP4, UCN, LHX5, VAMP1, HAND1, STX8, TRNAU1AP, CST3, SERPINA2, RXFP3, SLC9A5, EIF4EBP2, GJB6, GOT1, DTNA, CLN3, SLC38A1, PFN2, DNMT3B, DCDC2, MCF2, SYBU, CRTC1, SEPTIN3, CAMK2N2,
GDA, SOCS3, CALHM1, ALOX5, FGF13, MFN1, HMGB1, CCL3, TAMALIN, NTSR1, SORT1, EPB41L1, HRAS, KLF10, SP8, KCNH5, ANXA5, HCN4, ASTN1, LY6H, STXBP5L, WFS1, PNPO, TIAM2, RAP2B,
MSN, ABHD6, PDE1A, CDH9, NFASC, IQSEC2, CNTFR, OGDH, MCM7, RPS3, IL10, TCHH, LATS1, LAP3, GDI1, PDXK, MCHR1, NRTN, TTC27, LIPC, GPR85, SPTA1, HPS1, TRAPPC4, RHOT1,
DOCK7, NPW, UNC5A, GSK3A, STRN, ADAM17, EFNB2, FOSL1, OCLN, SDC2, HIVEP2, ARHGEF12, TRHDE, LGALS1, NTSR2, KIF5C, MNX1, FKTN, TSNAX, ELAVL2, SNCG, PURA, NKX2-1, MDK, HAP1,
TACR3, NEGR1, EPN1, DHCR7, KCNJ6, PTGDS, VIM, EPHA7, CANX, GHR, RAB8A, STX3, QPRT, RPS6, PPFIA3, HLA-DOB, HDAC1, DICER1, PKN1, GLP1R, GPR88, UPF3B, MRTFA, KCNN2, ADGRB1,
CYP7B1, MANF, MEF2C, CHRM3, GABARAP, PRCC, FARP2, ADGRB2, LGTN, CACNA1H, FGF14, NR4A2, RTN4RL1, TRPM7, B4GALNT1, KDM5C, DNMT3A, DLGAP1, CADM1, GABRA2, DVL1, TLK2, FGFR3, MAP2K1, EPO,
NECAB1, WIPF3, PSMC6, FURIN, PFN1, PAM, CCND2, ADNP2, DEAF1, ADO, NRP1, TTC3, LGALS4, TRIM3, ADGRL2, KCNAB2, TMEM50B, ARHGEF6, SUMO3, SYT3, ELAVL3, ADRB1, LRFN1, NPSR1, STRN4,
SEPTIN11, TXN2, GRK2, PHB1, S100A6, DYNC1H1, PRDX6, NUMB, C1QB, VCP, DLD, ADAM23, TNFRSF19, KLHL2, GRIP2, CASP2, DYNLT1, TMEM245, OGT, GNRHR, CTNNA2, EFNA2, IFITM3, DHRS9, RPS6KA3,
KCNIP4, CACNB1, RRAS, GLI3, PDE7A, LHX8, CTNS, FCN3, MFN2, WARS1, NTNG2, HMGCR, EIF4EBP1, RTN1, TUBA1C, UCHL1, PDSS1, GHRH, PLAAT5, MAP3K5, ACO2, SLC24A1, CDK4, WNT3, IFT25,
TRPV4, LOX, ENTPD3, MADD, NPC1, EFNB1, SPAG9, SUMO2, PCSK1N, LMTK1, NPB, YWHAG, DAB1, ARRB2, WNT5A, RAC2, IRF6, TUBB2A, VDAC1, SLC4A4, PRDX3, BIN1, PRDX1, WASL, CELSR3,
SOX11, HNF4A, CD44, NFAT5, AKR7A2, ANXA7, MICAL1, SIK1, NOS2, MAP2K4, MAPK7, RAB17, COX4I1, GLTP, AGO1, KCTD8, KIAA0319, PCDH8, LHX6, PER1, CRYGD, SOX1, ICAM1, TNS1, ATG5,
CUX1, GPR6, PANX2, TLL1, SOD3, RAP1GAP, ATF6, NMB, SLC6A15, TAGLN3, CCR2, ATF2, CSPG4, GPR155, CNOT1, APAF1, THOP1, GABRG2, CPNE6, IL2, CHN1, NISCH, CC2D1B, DAGLA, GRK5,
RYR2, LHB, CCR5, CD200R1, PLA2G6, BAG1, CYLD, CCNG1, ADAM11, TSPOAP1, KHDRBS1, EPS15, FZD9, GPR55, VASP, ASPA, ADRB2, KCTD12, HSPB3, GCDH, RCOR1, KCNAB3, KIF13B, NOG, MYO6,
KIF5B, NCDN, ERVW-1, HTR2A, GJC1, EDNRB, EPM2A, UBQLN1, MIR107, DENR, RIPK1, GPR61, SYVN1, ENTPD5, RND3, SCN2B, NEO1, ENTPD2, NPEPPS, DAGLB, MAP2K3, SH3RF1, MAPKAPK2, PTS, SOX5,
TRANK1, DIABLO, VIPR1, EPHB1, PFKM, FOXO1, PRKG1, KCNMB2, WDR38, POU4F1, UCN2, BOC, IL18, GADD45B, EPS8, RPL13A, BBC3, LENG8, HGFAC, NXF5, MALRD1, PRDX2, MDM2, SUOX, UBE2K,
NEXMIF, ARHGAP1, USP46, EEA1, DYRK4, ATP11A, FLOT1, QPCT, SLC10A4, CYFIP1, PGR, RBPJL, MIR137, NRXN3, SQSTM1, CELF4, PPP1R15A, PCSK1, PTGES, GPRIN1, GSN, CXCL10, MARK3, ISL1, HDAC3,
TIMP1, TRAK2, APBA3, FAIM2, MMP3, CSNK2A1, APOC1, ADAM22, RHOB, KIF13A, SLC7A11, MPPED1, LARS1, PKLR, PAK1, VPS26C, PDE7B, CD59, B3GAT1, ADCY1, CDKN1A, AKAP11, CASR, PRSS21, ATP2A3,
STXBP5, BANF1, PRICKLE2, FOSL2, TGOLN2, DOCK4, CPNE1, SARM1, DLL1, DPP6, PCLO, RAB3C, TTC9B, SLC6A11, UNC80, FZD1, YY1AP1, SLC12A7, DDX11, STIM1, TPI1, ITSN1, H4C3, H4C2, H4C1,
H4C6, H4C5, H4C4, H4C12, H4C11, H4C9, H4C8, H4C15, H4C14, LRP5, ARHGAP35, GLUD2, HSP90AB1, NPC2, H4C13, H4C16, EOMES, WNT2, KATNA1, PITPNA, SCN10A, SAT1, SYT7, NALCN, RIPK4,
AP4M1, YWHAH, SGK3, VPREB1, FBXO17, STMN1, SCTR, NOTCH2NLA, RCAN1, HSF1, SEZ6, NOTCH2, ALDOC, SPAST, AKAP1, FXYD6, HBEGF, HSPA9, NPPA, GRIN3B, PTPRT, BLVRA, IAPP, TLR2, SNN,
NMUR2, RET, ARHGAP4, PTMS, CP, VCX3A, CYP2D6, TENT2, SEPTIN6, JAG1, AP4B1, MECOM, ALS2, KCTD18, ELAVL4, RIC8A, N4BP3, AANAT, PLP1, DOCK1, PCMT1, NHLRC1, CLK1, NPAS1, LRRC4,
ERC1, ATP1A3, BOD1, TUBG1, ATAD1, FABP5, CLDN5, FSIP1, DPP10, KL, SPIRE2, NTAN1, GJB1, AAK1, IGSF9B, RTN4RL2, MVP, SEPTIN8, TMEM144, KLK8, KLF9, MYRF, CTTNBP2, SELENOH, WNT8B,
SEMG1, NDUFV2, SIRT5, CAV2, SNPH, LHX9, ALG10, RCOR2, MYLK, VDAC2, NTM, ZFHX3, ENDOG, TSC1, PLD1, ARL4D, IQSEC1, SRGAP3, P2RX1, NFIA, GREB1L, PLA2G4A, NMNAT1, ABI3, CHST10,
PKD2, DGKB, RGS6, FLNA, TTYH1, MAPK8IP3, STMN3, DCC, GABBR2, HNRNPA2B1, CLSTN3, CNR2, STIM2, RNASE13, RGS10, HEXA, GRB2, PPIA, CPN1, GADD45A, H2AX, PLXNA4, PTH2, SARS1, FDX1,
PTAFR, ACSL4, NEIL3, PARP2, NEDD4, GPR39, DCLK2, CTXN2, ELL, AKAP7, MYO18A, PDE9A, RBM45, PREPL, NAV1, GLI1, GABRR3, PPP1R1A, CNKSR2, HOMER3, DHCR24, KYAT1, LYPLA1, EPHA3, CDH3,
F2R, MYD88, PLAU, CACNA1G, SLC29A1, PLCD1, MEF2D, JUNB, NXF2B, NXF2, CENPV, SNORA29, OR4M1, TXNRD1, EDNRA, FLT1, MPO, SEMA3C, EGFR, ADAMTS2, PPP1R12A, LTA, DUSP6, ABHD12, PLCG1,
INPP4A, PUM2, HSPB1, ATP8A1, SLC9A6, NDUFV3, GRIK5, AXL, MBTPS1, ZCWPW1, SLC25A12, CPA6, DNAJB1, CDKL2, GNB5, ARHGAP33, TRPA1, LAMP1, SLITRK2, YWHAE, LIN7A, CDH7, PNPLA6, TP63, BTNL2,
MAP6D1, GCLC, MOB4, ATXN2, STAT1, SLITRK3, GIGYF2, VPS72, UBA52, ATP13A2, SH3GL1, NEUROG1, MFGE8, ZC4H2, ST13, SEMA3E, SENP1, PINK1, PSIP1, LEF1, PGK1, DYNLL1, CELF1, RAPGEF6, TPP1,
ARX, SPTB, PACSIN2, CSAD, KCNB1, PRUNE2, PLD2, USP14, FOXP1, SLC8A3, RAB26, CSPG5, P2RY2, TANC1, RAB33A, CYSLTR1, MC4R, ADCYAP1R1, PPARGC1A, ID3, ARHGEF25, LIFR, ATXN7, CPT1C, ACP3,
KIF2A, PRODH, CD4, WNT2B, KCNJ5, HTR1D, BRWD1, PTH2R, ANKS1B, CARF, CADPS2, CYP4X1, HSPB6, SLC1A5, CAPN2, CRYZ, CBR1, ATOX1, EEF1A1, THRA, GAS7, AGT, TMBIM6, CYP11B2, GIP,
IGF2BP1, FST, NIPSNAP1, ACTL6A, NEUROG3, UBE2F, EFNA1, LRP10, DLST, ARHGAP44, TNFRSF1B, GLG1, CALCOCO1, BMP4, KCNH1, CYTH2, CDK5R2, FBXO3, DAXX, DNER, CDH19, ADD2, HSPB8, CYP19A1, ADAT1,
KIF20B, TMEM237, LIMK2, GBA1, PDPK1, PEA15, CTSA, TBCB, ADAM28, KCNMB4, SERPINE1, CPSF4, SLC2A12, MFSD8, GNAI1, LGALS3, EFHC1, NEU4, SEMA4C, MT4, CLMN, EFR3A, PIP4K2A, VAMP3, MRI1,
PRKACA, LAMB2, ZFYVE27, FADD, BNIP3, FJX1, RHOA, NUDT15, EXOC7, UCN3, DAOA, TAGAP, GDF1, VCAN, CEMIP2, MT2A, PPT1, CR1, PCSK2, RUFY3, UBE2S, SIRT3, GABRA3, GNAI3, HLA-B,
IGSF11, RGS8, M6PR, SLC9A1, SNX17, SOD1, CYP2D7, ACRV1, SIRT7, SERPINB6, CNTNAP1, ACD, PFN4, EGR2, EMG1, COL19A1, ABLIM1, RETREG3, ADGRL3, IDH3B, TP53INP1, CAMSAP2, SLC9A9, GPR176, DRAXIN,
LINGO1, APBB2, NGDN, ACVR1C, CHL1, NRXN2, ADAR, PCDH20, PDGFB, PCDHB16, FEV, SULT1A4, CRAT, DUSP8, CLK3, VAC14, CACNG5, GPR12, TAF15, DYRK2, ADGRA1, NQO2, TBCA, PPM1F, FIG4,
TMEFF1, LRRTM4, KCNV1, ZACN, VDR, CCDC86, GPR75, S100A11, YTHDC1, YIF1B, PLXND1, SYNC, TRAF2, TMEFF2, CAPS, DSCAML1, NOL12, LIN7B, TAOK2, AUTS2, NECAB3, SEMA4G, LXN, LMO3, KCNH4,
UNC5D, ZNF345, NDFIP1, HSPD1, GCKR, POLI, CLCN2, B3GNT1, PSPN, ADAP1, ATP8A2, CDC25A, DEK, NECAB2, POLR2B, FEM1C, KCNK5, PTX4, TEX2, EWSR1, SVOP, GC, CELSR2, CPEB2, ITPKB,
CDC42EP4, ROBO1, ZMYND19, NXPH4, SLC39A3, HTR1B, NEIL2, CYP3A4, ESCO1, PTBP1, CDC42EP3, RXFP4, DACT1, SPOCK1, KCNK3, AKAP6, PHPT1, GBP3, TFAP2E, PES1, CLTC, SNTG2, ALOX12, IGKV3-20, TSN,
SLC38A2, TENM1, NBPF1, CTBS, MAB21L2, SELENBP1, STEAP2, NEIL1, CST6, ABI3BP, RASGRP1, NTN4, DUOXA1, STC2, MAZ, DCPS, PEX5L, ATL1, CDH4, RORB, CAGE1, TARBP2, NTHL1, HYCC1, HCN3,
MEIS2, LGALS12, ZNF503, PARP14, LSM10, GNPTAB, WNK2, GET1, RGS16, ZBTB18, TRAK1, POU4F2, ATG4C, ZFP64, IGSF9, RALB, TFIP11, SPOCK3, TREX1, XPR1, ATP2B3, ZFYVE1, NHP2, PPP1R9A, SLC35D3,
SLC6A6, AGRN, PLXDC2, CDH10, NDUFAB1, NBEA, JPH3, A1BG, UNC5C, RAP1GDS1, SEMA6B, MKLN1, IGFBP5, PPIG, SNTB2, WDR18, CMC2, FA2H, BEST1, MDGA1, GOLPH3, SRGAP1, NELFB, SGMS2, SPOCK2,
MAGI3, LECT2, MAPK12, MYT1, DCD, C1QL4, OPN3, TNFRSF4, AP1AR, KCNJ14, SERF1A, SERF1B, MAD2L2, SLN, BOK, PITPNM2, BCAT1, WNK1, MPG, ELSPBP1, ARTN, NAGA, HOXD1, HLA-DMA, C1QL3,
HELT, GPR173, LRP3, PHF20, SYT15, PDE11A, PNP, KIAA0319L, TADA3, DGAT1, BLOC1S5, TIA1, AMIGO2, DGAT2, LOXL1, CDKN3, ATP1A2, PPP1R16B, FYB1, PPM1B, GPR27, DOK1, CILK1, PPP1R14C, SUB1,
CELF2, HHAT, EIF4G1, PON1, PPP1R14B, B4GALT6, TAS1R3, TLE4, TNFAIP2, LRRTM3, CYTH4, FLCN, CST4, TPPP, HRH2, STMN4, CYP4V2, CNGA3, CDC42BPB, POLR2A, ECI1, LGALS13, WNT4, CDC37L1, HSD17B1,
HOXD10, POTEI, ATP1A4, TBX3, SMC3, ACT, GDF15, ASH1L, DNAJC14, PTPRC, UQCRFS1, POTEF, TPM2, LGI2, ARG1, MBD1, TRAF3, WIZ, COX8A, CARD16, MGP, CCN1, CAPN1, STC1, CGA,
RAB3D, SCX, GGT1, CTNNA1, CNTN1, GFRA1, DYNLRB1, SLC17A1, PIK3IP1, KCNK6, GIPR, TMEM259, CDH6, SPHK1, NEK7, GCN1, RBX1, TSC22D3, CYP20A1, LDHD, SRPK2, NDST1, PPARD, GPR17, KISS1R,
SLC17A9, ATP1A1, ACVR2A, ERAS, BTG2, HSD17B3, ARHGEF7, SLC22A3, SLC50A1, GCNT4, LGI4, RRN3, FNDC5, GALNS, PCDHGA10, DDIT4, IFT122, ACTG2, PITPNM1, DIO2, HES3, COLQ, PCBP4, ANKRD6, TRHR,
TANC2
